Necrotizing Myopathy
Homo sapiens, Harmonizome dataset DisGeNET Gene-Disease Associations

Link: https://www.disgenet.org/browser/0/1/0/C4024608
Set type: disease
Association: gene-disease associations curated from genetic association studies
Measurement: genetic association by data aggregation from genome-wide association and other genetic association studies

Genes (8):
- CACNA1S (calcium voltage-gated channel subunit alpha1 S)
- FKRP (fukutin related protein)
- HLA-DQA1 (major histocompatibility complex, class II, DQ alpha 1)
- HMGCR (3-hydroxy-3-methylglutaryl-CoA reductase)
- ILF3 (interleukin enhancer binding factor 3)
- RYR1 (ryanodine receptor 1)
- TTN (titin)
- VCP (valosin containing protein)
